# PCBP3

Organism: Homo sapiens
Source: Enrichr library BioPlex 2017
Set type: proteins that physically interact with the named protein or belong to its complex
Resource: http://bioplex.hms.harvard.edu/

Genes (18):
AKR1B10, BBOX1, CCDC6, COLGALT2, DCP2, DLD, DVL3, GBP2, GFUS, HDAC10, KCTD17, METTL25, OCRL, PDCD2L, PPP1R18, RHOD, TYW3, WNT16
